Compounds and their targets, DGIdb
Organism: Homo sapiens

PHOSPHATIDYLSERINE: ADGRB1 (agonist; GuideToPharmacology)
CAVOSONSTAT: ADH5 (inhibitor; ChEMBL)
GP-3269: ADK (TTD)
A134974: ADK (inhibitor; GuideToPharmacology)
NSC-106221: ADM (DTC)
NSC-87877: ADM (DTC); PTPN7 (DTC); PTPN6 (TTD)
ENIBARCIMAB: ADM (modulator; ChEMBL)
PD-117915: ADORA1 (DTC)
GS 9667: ADORA1 (TTD)
APAXIFYLLINE: ADORA1 (TTD)
PMID27387065-Compound-6: ADORA1 (TTD)
DTI-0009 (oral): ADORA1 (TTD)
AMP-579: ADORA1 (TTD); ADORA2A (TTD)
KF-17837: ADORA1 (TTD); ADORA2A (TTD); ADORA2B (TTD)
FK352B: ADORA1 (TdgClinicalTrial)
BAY1067197: ADORA1 (agonist; ChEMBL)
GW493838: ADORA1 (agonist; ChEMBL)
RPR749: ADORA1 (agonist; ChEMBL)
GS-9667: ADORA1 (agonist; ChEMBL)
CAPADENOSON: ADORA1 (agonist; ChEMBL, GuideToPharmacology, TTD)
SELODENOSON: ADORA1 (agonist; ChEMBL, TTD)
TRABODENOSON: ADORA1 (agonist; ChEMBL, TTD, TdgClinicalTrial)
TECADENOSON: ADORA1 (agonist; ChEMBL, TdgClinicalTrial); SLC29A1 (DTC); SLC29A2 (DTC)
MRS7469: ADORA1 (agonist; GuideToPharmacology)
5-CL-5-DEOXY-(±)-ENBA: ADORA1 (agonist; GuideToPharmacology)
LUF5831: ADORA1 (agonist; GuideToPharmacology)
COMPOUND 10 [PMID: 31306001]: ADORA1 (agonist; GuideToPharmacology); ADORA2A (inhibitor; GuideToPharmacology)
NELADENOSON: ADORA1 (agonist; GuideToPharmacology, TTD)
NAXIFYLLINE: ADORA1 (inhibitor; ChEMBL)
PBF-680: ADORA1 (inhibitor; ChEMBL)
LUF5962: ADORA1 (inhibitor; DTC, GuideToPharmacology)
L-97-1: ADORA1 (inhibitor; GuideToPharmacology)
WRC-0571: ADORA1 (inhibitor; GuideToPharmacology)
DU172: ADORA1 (inhibitor; GuideToPharmacology)
FR194921: ADORA1 (inhibitor; GuideToPharmacology)
CPFPX: ADORA1 (inhibitor; GuideToPharmacology); ADORA2A (inhibitor; GuideToPharmacology)
PSB-11: ADORA1 (inhibitor; GuideToPharmacology); ADORA2A (inhibitor; GuideToPharmacology); ADORA3 (inhibitor; GuideToPharmacology)
AS99: ADORA1 (inhibitor; GuideToPharmacology); ADORA2B (inhibitor; GuideToPharmacology)
[3H]DPCPX: ADORA1 (inhibitor; GuideToPharmacology); ADORA2B (inhibitor; GuideToPharmacology)
AS70: ADORA1 (inhibitor; GuideToPharmacology); ADORA2B (inhibitor; GuideToPharmacology)
